Organism: Homo sapiens
Source: Enrichr library Rare Diseases GeneRIF Gene Lists
Set type: genes associated with a disease
Resource: https://www.ncbi.nlm.nih.gov/gene/about-generif

Genes (156):
ABCB1 ACE ACSL4 ACTC1 ALDH18A1 ALK APOE ATP2A2 B3GAT3 BHMT BMPR2 CASZ1 CBS CCL2 CITED2 CLDN16 CREBBP CRELD1 CRIPTO CRP CTF1 DAND5 DARS1 DEL22Q11.2 DEL9P
DHFR DMD DNMT3B ENG ETS1 EVC F13A1 F2 F5 F7 FGA FGFR2 FLNC FLT1 FOXH1 GATA4 GATA5 GATA6 GDF1 GDF3 GJA5 GLI1 H19 HAND1 HAND2
HAS2 HEY2 HIC2 HOMEZ HOXC9 HSPA1A ICAM1 IGF1 IGF2 IGFBP1 IL27 IRX4 ISL1 ITGA5 JAG1 KMT2D LBH MATR3 MEF2C MEIS2 MESP1 MID1 MIR1-1 MIR15A MIR181C
MIR196A2 MIR27A MIR499A MMACHC MMP2 MMP9 MT-ND1 MTHFD1 MTHFR MTR MTRR MYBPC3 MYH7 NFATC1 NFKB1 NKX2-5 NKX2-6 NODAL NOS3 NOTCH1 NPPA NPPB NR2F2 NTM NTN1
NTRK3 OPCML PACS1 PGF PITX2 PLAGL1 PLN POU2F1 PSEN1 PTPN11 RMND5A RNLS ROBO1 ROCK2 RTN4 SALL4 SCN1A SCN2A SCN5A SENP2 SH2B1 SHMT1 SIRT1 SLC19A1 SLC6A4
SLN SMAD3 SMAD7 SMN2 SOS1 SRCAP SUMO1 TBX1 TBX18 TBX2 TBX20 TBX3 TBX5 TCF21 TCN2 TFAP2A TFAP2B TGFB2 TGFB3 TGFBR2 TLL1 TNNI3 TNNI3K TSC1 TTN
TWIST1 UBE2A VCAM1 VEGFA YAP1 ZFPM2

Gene set: Ventricular septal defects
